Organism: Macaca mulatta
Source: Gene Ontology annotations
Aspect: molecular function
Evidence codes: IBA biological aspect of ancestor; IEA electronic annotation

Genes annotated directly (1):
- TSR3 (TSR3 ribosome maturation factor): enables, IBA; IEA

GO term: rRNA small subunit aminocarboxypropyltransferase activity
Catalysis of the reaction: N1-methylpseudouridine in small subunit rRNA + S-adenosyl-L-methionine = H+ + N1-methyl-N3-[(3S)-3-amino-3-carboxypropyl]pseudouridine in small subunit rRNA + S-methyl-5'-thioadenosine.
Identifier: GO:0106388
Parent terms: is a transferase activity, transferring alkyl or aryl (other than methyl) groups; is a catalytic activity, acting on a rRNA
